Disease: optic nerve glioma
Species: Saccharomyces cerevisiae S288C
Database: Alliance of Genome Resources disease annotations
Description: Glial cell derived tumors arising from the optic nerve, usually presenting in childhood.
Identifier: DOID:4992
Synonyms: glioma of the optic nerve; Optic Glioma; optic gliomas; optic nerve gliomas
Parent terms: is a brain glioma; is a optic nerve neoplasm
Evidence codes: IEA electronic annotation

Associated genes (2):
- IRA1 (GTPase-activating protein IRA1): implicated via orthology, IEA based on NF1 (Hsa)
- IRA2 (Ras GTPase activating protein IRA2): implicated via orthology, IEA based on NF1 (Hsa)
